Disease: non-syndromic X-linked intellectual disability 50
Species: Saccharomyces cerevisiae S288C
Database: Alliance of Genome Resources disease annotations
Description: A non-syndromic X-linked intellectual disability characterized by moderate intellectual disability that has material basis in mutation in a region on chromosome Xp11.3-p11.21.
Identifier: DOID:0112029
Synonyms: INTELLECTUAL DISABILITY, X-LINKED 50; MRX50; XLID50; X-linked intellectual developmental disorder 50; X-linked mental retardation 50
Parent terms: is a non-syndromic X-linked intellectual disability
Evidence codes: IGI genetic interaction

Associated genes (1):
- TOM1 (E3 ubiquitin-protein ligase TOM1): implicated, IGI based on HUWE1 (Hsa) PMID:40359109
